Organism: Homo sapiens
Source: Harmonizome dataset GO Biological Process Annotations 2015
Set type: biological process

Genes (45):
ASCL1, ASPM, ATG7, ATIC, ATOH1, BAX, BBS2, BBS4, BTBD3, CCDC85C, CDON, CEP120, CNTNAP2, COL3A1, DICER1, FAT4, FOXP2, GART, GNG12, GRIN1, HIF1A, KIF14, LHX2, LRP6, MCPH1,
MDK, MKKS, NCOA1, NDE1, NF1, NPY, NTRK2, PAFAH1B1, PLCB1, PTPRS, SOX2, TACC1, TACC2, TACC3, TFAP2C, TH, TSC1, WDR62, YWHAE, ZBTB18

Gene list: cerebral cortex development
The progression of the cerebral cortex over time from its initial formation until its mature state. The cerebral cortex is the outer layered region of the telencephalon. (Gene Ontology, GO_0021987)
Link: http://amigo.geneontology.org/amigo/term/GO:0021987
